Organism: Danio rerio
Source: FishEnrichr library Phenotype GeneRIF Predicted zscore
Set type: genes predicted for the term from their co-expression with genes already linked to it

Genes (103):
col10a1a mylipa slc43a1a smarca4a ssrp1a rarab gspt1l smad5 med27 cnot8 tdgf1 bmper snu13b aurka epcam vangl2 dtl brca2 ttk ninl ddx39ab ror2 sp7 racgap1 pard6gb
ca15b sall4 ajuba cyp11a1.1 fgfr1a uhrf1 hcfc1a her5 rad21a elavl1a rac1a ncapd2 sox11b sae1 aspm esco2 unga nus1 fzd7b ccnd1 mtrex tbx16 cdc25b pou5f3 acvr2ba
pnn st14a mych pwp2h axin1 cdc6 etv5b urb2 mid1ip1l plk1 gdf3 sox3 sass6 hmmr hdac1 nos2b cdh1 nucleolin rrm2 caprin2 hells sox19b vox apela ezh2
snai1a kif11 rbpja dnmt1 aurkb nanog fbl cdt1 tnpo2a cdc14b nipblb dvl2 smo pak4 bmb ahctf1 chd7 desi2 vrtn wdr43 dkc1 irag2 prmt6 top2a ctcf
ncaph buc dld

Gene list: brain segmentation
